# diacylglycerol metabolic process

Organism: Drosophila melanogaster
Source: Gene Ontology annotations
Aspect: biological process
Evidence codes: IBA biological aspect of ancestor; IEA electronic annotation; IMP mutant phenotype

The chemical reactions and pathways involving diacylglycerol, a glyceride in which any two of the R groups (positions not specified) are acyl groups while the remaining R group can be either H or an alkyl group.

Genes annotated directly (4):
- CG34384 (uncharacterized protein): involved in, IBA; IEA
- Dgk (Diacyl glycerol kinase): involved in, IBA
- rdgA (retinal degeneration A): involved in, IBA
- Seipin (seipin): involved in, IMP PMID:21533227

Further genes annotated to more specific terms (2):
inaE, norpA

Identifier: GO:0046339
Synonyms: diacylglycerol metabolism; diglyceride metabolism
Parent terms: is a acylglycerol metabolic process
Child terms with annotated genes: diacylglycerol biosynthetic process (1); diacylglycerol catabolic process (1)
